Organism: Homo sapiens
Source: Harmonizome dataset HPO Gene-Disease Associations
Set type: phenotype
Association: gene-phenotype associations by mapping disease genes to disease phenotypes
Measurement: association by data aggregation

Genes (649):
AAAS, ABAT, ACADSB, ACE, ACO2, ACTB, ACTG1, ACTG2, ADAR, ADAT3, ADSL, AGA, AGGF1, AGT, AGTR1, AHDC1, AHI1, AIMP1, AKT3, ALDH3A2, ALG1, ALG13, ALG3, ALX3, ALX4,
AMER1, AMPD2, AMT, ANK1, ANKRD11, AP3B1, AP4B1, AP4E1, AP4M1, AP4S1, ARFGEF2, ARHGAP31, ARID1A, ARID1B, ARL13B, ARNT2, ARSL, ARVCF, ARX, ASNS, ASPM, ASPNAT, ASXL1, ATL1, ATP10A,
ATP6V0A2, ATP7A, ATPAF2, ATR, ATRIP, ATRX, AUH, B3GALNT2, B3GLCT, B3GNT1, B9D1, B9D2, BAZ1B, BCAP31, BCOR, BCR, BDNF, BLM, BMP15, BMP4, BRAF, BRCA2, BRIP1, BUB1, BUB1B,
BUB3, C12orf57, C2CD3, CASK, CC2D2A, CD96, CDC6, CDK5RAP2, CDKL5, CDON, CDT1, CEP135, CEP152, CEP290, CEP41, CEP57, CEP63, CHD7, CHKB, CHL1, CHMP1A, CHN1, CHRNA1, CHRNA7, CHRND,
CHRNG, CHUK, CILK1, CLIP2, CLP1, CLPP, CNTN4, COG1, COG4, COG6, COL4A1, COMT, COQ9, COX15, COX7B, CPAP, CPLANE1, CPT2, CRBN, CREBBP, CRH, CRKL, CRPPA, CSPP1, CTCF,
CTNNB1, CTNND2, CTSD, CYB5R3, CYFIP1, CYP2U1, DACT1, DARS1, DCHS1, DCX, DDHD2, DDX11, DDX59, DGUOK, DHCR24, DHCR7, DHFR, DIS3L2, DKC1, DLAT, DLD, DLL3, DNA2, DNM1L, DOCK6,
DOCK7, DOLK, DPAGT1, DPM1, DPM2, DPP6, DPYD, DYM, DYNC1H1, DYNC2H1, DYNC2I1, DYNC2I2, DYRK1A, EARS2, EFEMP2, EFNB1, EFTUD2, EHMT1, EIF2AK3, EIF2B1, EIF2B2, EIF2B3, EIF2B4, EIF2B5, ELAC2,
ELN, ELOVL4, EMG1, EMX2, EP300, EPG5, EPHX1, ERCC1, ERCC2, ERCC3, ERCC4, ERCC5, ERCC6, ERCC6L2, ERCC8, ERLIN2, ESCO2, EXOSC3, EXT1, FA2H, FAM20C, FANCA, FANCB, FANCC, FANCD2,
FANCE, FANCF, FANCG, FANCI, FANCL, FANCM, FARS2, FAT4, FBN1, FBXL4, FGFR1, FGFR2, FGFR3, FH, FIG4, FKRP, FKTN, FLII, FLVCR2, FOXG1, FRAS1, FREM1, FREM2, FSHR, FTO,
FUZ, G6PC3, GABRD, GAD1, GATA4, GATA6, GBA1, GBA2, GCSH, GDF1, GFM1, GJA1, GJB3, GJB4, GJC2, GLDC, GLI2, GLI3, GLUL, GLYCTK, GMPPA, GMPPB, GNAO1, GNPAT, GP1BB,
GPC3, GPC4, GPSM2, GPX4, GRIP1, GTF2H5, GTF2I, GTF2IRD1, HBA1, HBA2, HCCS, HCFC1, HDAC4, HDAC8, HES7, HESX1, HHAT, HIBCH, HIC1, HIRA, HMGB3, HOXD13, HRAS, HSD17B4, HSPD1,
HSPG2, HYLS1, IBA57, IER3IP1, IFIH1, IFT140, IFT80, IGBP1, IGF1, IGF1R, IKBKG, INPP5E, INSR, JAM3, KANSL1, KAT6B, KCNAB2, KCNJ2, KCNQ2, KCNT1, KCTD7, KDM5C, KDM6A, KIF11, KIF2A,
KIF5C, KIF7, KIFBP, KIT, KMT2D, KNL1, KRAS, L1CAM, LARGE1, LARP7, LEMD3, LETM1, LFNG, LIAS, LIG4, LIMK1, LINS1, LMNB1, LRP2, LRP5, LTC4S, LYRM7, MAPK1, MASP1, MBD5,
MBTPS2, MCM4, MCOLN1, MCPH1, MECP2, MED12, MED17, MEF2C, MEIS2, MESP2, MGAT2, MGME1, MID1, MIPOL1, MIR17HG, MKS1, MLH1, MMACHC, MOCS1, MOCS2, MOGS, MPC1, MPLKIP, MRPS16, MRPS22,
MSH2, MSH6, MT-CO1, MT-CO2, MT-CO3, MT-ND1, MT-ND4, MT-ND5, MT-ND6, MT-TF, MT-TH, MT-TL1, MT-TQ, MT-TS1, MT-TS2, MT-TW, MTFMT, MTHFR, MTRFR, MVK, MYCN, MYH3, NAA10, NALCN, NBN,
NDE1, NDP, NELFA, NEXMIF, NF1, NFIX, NHEJ1, NIN, NIPBL, NOP10, NPHP1, NR5A1, NSD1, NSD2, NSDHL, NSUN2, NT5C2, NTNG1, OCA2, OCLN, OFD1, ORC1, ORC4, ORC6, OTX2,
PAFAH1B1, PAH, PAK3, PALB2, PAX3, PAX6, PCNA, PCNT, PDGFB, PDGFRB, PDHA1, PDHX, PDYN, PEX1, PEX10, PEX11B, PEX12, PEX13, PEX14, PEX16, PEX19, PEX2, PEX26, PEX3, PEX5,
PEX6, PEX7, PGAP2, PGAP3, PHC1, PHF6, PHGDH, PIEZO2, PIGA, PIGO, PIK3R2, PLP1, PMM2, PMS2, PNKP, PNPO, POC1A, POLG, POLR3A, POMGNT1, POMGNT2, POMK, POMT1, POMT2, POR,
PORCN, PPT1, PQBP1, PRDM16, PROKR2, PRRX1, PSAP, PSAT1, PSMC3IP, PTCH1, PTDSS1, PTF1A, PTS, PUF60, PUS1, PYCR1, QARS, QDPR, RAB18, RAB23, RAB3GAP1, RAB3GAP2, RAB40AL, RAD21, RAD50,
RAD51C, RAI1, RAPSN, RARS2, RB1, RBBP8, RBM28, RBPJ, RECQL4, RELN, REN, RFC2, RIPK4, RMND1, RNASEH2A, RNASEH2B, RNASEH2C, RNASET2, RNF168, RNU4ATAC, RPGRIP1, RPGRIP1L, RPS19, RPS6KA3, RTEL1,
RTTN, RXYLT1, SALL1, SAMHD1, SATB2, SC5D, SCN1A, SEMA3E, SEMA5A, SEPSECS, SETBP1, SF3B4, SHANK3, SHH, SIL1, SIM1, SIX3, SIX6, SKI, SLC12A6, SLC16A2, SLC20A2, SLC25A1, SLC25A19, SLC25A22,
SLC2A1, SLC35A2, SLC35A3, SLC35C1, SLC6A8, SLC9A6, SLX4, SMAD4, SMARCA2, SMARCA4, SMARCB1, SMARCE1, SMC1A, SMC3, SNAI2, SNAP29, SNIP1, SNRPN, SNX3, SOX11, SOX2, SOX3, SP110, SPG11, SPR,
SPTAN1, ST3GAL5, STAMBP, STIL, STT3A, STT3B, STXBP1, SUCLA2, SUMF1, SYNGAP1, TAF2, TARS2, TAT, TBC1D20, TBC1D24, TBCE, TBL2, TBX1, TBX15, TBX2, TBX4, TBX6, TCF4, TCTN1, TCTN2,
TCTN3, TECPR2, TERT, TFAP2A, THOC6, TINF2, TMCO1, TMEM138, TMEM165, TMEM216, TMEM231, TMEM237, TMEM67, TMEM70, TRAPPC11, TRAPPC9, TREM2, TREX1, TRMT10A, TRPS1, TSC1, TSC2, TSEN34, TSEN54, TTI2,
TUBA1A, TUBA8, TUBB, TUBB2A, TUBB2B, TUBB3, TUBB4A, TUBG1, TUBGCP6, TUFM, TYR, TYROBP, UBE3A, UBE3B, UBR1, UFD1, UPB1, UPF3B, VANGL1, VANGL2, VARS2, VAX1, VIPAS39, VPS13B, VPS33B,
VPS53, VRK1, VTI1A, WDPCP, WDR35, WDR62, WDR81, WNT3, WT1, WWOX, XPA, YARS2, YWHAE, ZBTB16, ZBTB18, ZBTB20, ZDHHC9, ZEB2, ZFYVE26, ZIC2, ZNF335, ZNF423, ZNF592, ZSWIM6

Gene set: aplasia/hypoplasia of the cerebrum
Link: http://compbio.charite.de/hpoweb/showterm?id=HP:0007364
